# Decreased circulating prealbumin concentration

Organism: Homo sapiens
Source: Human Phenotype Ontology gene annotations

The concentration of prealbumin in the blood circulation is below the lower limit of normal.

Genes with this phenotype in their diseases (6):
- CRLF1 (cytokine receptor like factor 1): Idiopathic achalasia (ORPHA:930, occasional)
- FOXP3 (forkhead box P3): Immune dysregulation-polyendocrinopathy-enteropathy-X-linked syndrome (ORPHA:37042, occasional)
- HLA-DQA1 (major histocompatibility complex, class II, DQ alpha 1): Idiopathic achalasia (ORPHA:930, occasional)
- HLA-DQB1 (major histocompatibility complex, class II, DQ beta 1): Idiopathic achalasia (ORPHA:930, occasional)
- NOS1 (nitric oxide synthase 1): Idiopathic achalasia (ORPHA:930, occasional)
- TAFAZZIN (tafazzin, phospholipid-lysophospholipid transacylase): Barth syndrome (ORPHA:111, frequent)

Identifier: HP:0031085
Synonyms: Decreased prealbumin level; Decreased transthyretin concentration; Decreased transthyretin level; Decreased transthyretin level in blood; Reduced transthyretin concentration; Reduced transthyretin level
Parent terms: is a Abnormal circulating prealbumin concentration
